microRNA set: actin filament severing
Species: Homo sapiens
Database: miEAA, miRPathDB GO Biological process mature

microRNAs (1):
hsa-miR-2054
